# MITOCHONDRIAL BIOGENESIS AND PROTEIN QUALITY CONTROL

Organism: Homo sapiens
Source: Enrichr library CM4AI U2OS Protein Localization Assemblies
Set type: subunits of a protein complex or assembly
Resource: https://cm4ai.org/

Genes (17):
- ADCY5 (adenylate cyclase 5)
- ADNP2 (ADNP homeobox 2)
- BCAT2 (branched chain amino acid transaminase 2)
- CLPP (caseinolytic mitochondrial matrix peptidase proteolytic subunit)
- DNAJC11 (DnaJ heat shock protein family (Hsp40) member C11)
- FBXL12 (F-box and leucine rich repeat protein 12)
- GTPBP6 (GTP binding protein 6)
- GTPBP8 (GTP binding protein 8)
- HSPD1 (heat shock protein family D (Hsp60) member 1)
- KCTD12 (potassium channel tetramerization domain containing 12)
- MRPL36 (mitochondrial ribosomal protein L36)
- MTG1 (mitochondrial ribosome associated GTPase 1)
- PGBD2 (piggyBac transposable element derived 2)
- PNKD (PNKD metallo-beta-lactamase domain containing)
- TRMU (tRNA mitochondrial 2-thiouridylase)
- TTLL4 (tubulin tyrosine ligase like 4)
- WDR54 (WD repeat domain 54)
